# congenital nonspherocytic hemolytic anemia 4

Organism: Danio rerio
Source: Alliance of Genome Resources disease annotations
Evidence codes: IEA electronic annotation

A congenital nonspherocytic hemolytic anemia that has material basis in homozygous or compound heterozygous mutation in the PHI gene (GPI) on chromosome 19q13.

Associated genes (2):
- gpia (glucose-6-phosphate isomerase a): implicated via orthology, IEA based on GPI (Hsa)
- gpib (glucose-6-phosphate isomerase b): implicated via orthology, IEA based on GPI (Hsa)

Identifier: DOID:0051005
Synonyms: CNSHA4; DISORDER OF GLYCOLYSIS; GPI-RELATED CONDITION; HEMOLYTIC ANEMIA DUE TO GLUCOPHOSPHATE ISOMERASE DEFICIENCY; Nonspherocytic Hemolytic Anemia due to Glucose Phosphate Isomerase Deficiency
Parent terms: is a autosomal recessive disease; is a congenital nonspherocytic hemolytic anemia; is a inherited metabolic disorder
